# protein methylation variant

Organism: Caenorhabditis elegans
Source: WormBase phenotype annotations

Variations in the processes that incorporate methyl groups to one or more amino acids within a protein, compared to control.

Genes whose perturbation gives this phenotype (12):
- ama-1 (DNA-directed RNA polymerase II subunit RPB1): (RNAi) WBPaper00028483
- cdk-9 (putative cyclin-dependent kinase 9): (RNAi) WBPaper00028483
- mes-2 (Histone-lysine N-methyltransferase mes-2): (RNAi) WBPaper00035979
- metl-13 (Methyltransferase domain-containing protein): (allele) WBPaper00065634
- nos-2 (Nanos-type domain-containing protein): (RNAi) WBPaper00006223
- prmt-1 (Protein arginine N-methyltransferase 1): (RNAi) WBPaper00050741
- prmt-5 (Protein arginine N-methyltransferase 5): (RNAi) WBPaper00050741
- set-16 (PHD-type domain-containing protein): (RNAi) WBPaper00035979
- set-2 (Histone-lysine N-methyltransferase set-2): (allele) WBPaper00032309
- tlk-1 (Protein kinase domain-containing protein;Serine/threonine-protein kinase tousled-like 1): (RNAi) WBPaper00006181; (RNAi) WBPaper00028483
- utx-1 (JmjC domain-containing protein): (RNAi) WBPaper00035979
- wdr-5.1 (WD repeat-containing protein wdr-5.1): (allele) WBPaper00032309

Further genes annotated to more specific terms (26):
anr-1 ash-2 dpy-21 dpy-30 ego-1 hcf-1 jhdm-1 jmjd-1.2 lin-65 mes-4 met-1 met-2 mrg-1 pie-1 rbbp-5 rbr-2 set-1 set-17 set-19 set-25 set-30 set-4 sin-3 spr-5 ubc-20
xnd-1

Identifier: WBPhenotype:0001383
Parent terms: is a protein modification variant
Child terms with annotated genes: histone methylation variant (31)
